Organism: Homo sapiens
Source: miEAA, miRTarBase mature

microRNAs (19):
hsa-miR-2276-5p, hsa-miR-3182, hsa-miR-3192-3p, hsa-miR-324-5p, hsa-miR-378g, hsa-miR-4268, hsa-miR-4437, hsa-miR-4469, hsa-miR-4502, hsa-miR-4674, hsa-miR-4762-3p, hsa-miR-5193, hsa-miR-642a-5p, hsa-miR-660-3p, hsa-miR-661, hsa-miR-6749-3p, hsa-miR-6892-3p, hsa-miR-877-3p, hsa-miR-939-3p

microRNA set: RUSC2
